Organism: Homo sapiens
Source: Enrichr library huMAP
Set type: proteins that physically interact with the named protein or belong to its complex
Resource: http://proteincomplexes.org/

Genes (41):
RPS13, CCDC137, TENT4B, PURA, IGF2BP3, RPL26L1, REXO4, NOP53, STAU2, GAR1, RPL15, EBNA1BP2, MYEF2, DDX21, ZNF771, PXDN, GLYR1, LARP1, FTSJ3, RBM28, MOV10, RPL17, DDX24, DDX27, DHX30,
ZC3HAV1, BRIX1, NIP7, NOP16, CDKN2AIP, PABPC4, LIN28B, NOC3L, MYBBP1A, MRPS22, RPL26, GTPBP4, DKC1, SEPTIN2, DDX31, SURF6

Gene list: XRN2
